Organism: Xenopus tropicalis
Source: Gene Ontology annotations
Aspect: biological process
Evidence codes: IBA biological aspect of ancestor

Genes annotated directly (1):
- c1qtnf4 (C1q and TNF related 4): involved in, IBA

GO term: positive regulation of interleukin-6-mediated signaling pathway
Any process that increases the rate, frequency or extent of an interleukin-6-mediated signaling pathway.
Identifier: GO:0070105
Synonyms: positive regulation of IL-6-mediated signaling pathway; positive regulation of interleukin-6-mediated signalling pathway
Parent terms: is a positive regulation of cytokine-mediated signaling pathway; is a regulation of interleukin-6-mediated signaling pathway
Regulates: positively regulates interleukin-6-mediated signaling pathway
